Organism: Homo sapiens
Source: Harmonizome dataset GAD Gene-Disease Associations
Set type: disease
Association: gene-disease associations curated from genetic association studies
Measurement: genetic association by data aggregation from genome-wide association and other genetic association studies

Genes (35):
ABCB1 ADAM18 AOAH BICRA BTNL2 CCR2 CMTM8 CYP7B1 DAB1 DYRK1A EPHA5 EVI5L FAM174B GALNT14 GPC5 GRIN2A GRM5 H3C2 HCP5 HLA-B HMGXB3 MCM8 NAV2 NBEA NEDD9
PC PRKG2 PSORS1C1 SLCO5A1 SNHG32 TNXB TRIM10 WDR27 ZDHHC19 ZFP90

Gene list: hiv-1
disease cluster belonging to disease group infection (Genetic Association Database)
